Disease: DICER1-related tumor predisposition
Species: Homo sapiens
Database: GenCC gene-disease validity submissions
Identifier: MONDO:0100216

Genes (1):
- DICER1 (dicer 1, ribonuclease III): definitive (autosomal dominant, ClinGen) PMID:15713842 PMID:16452165
